GO term: sour taste receptor activity
Species: Canis lupus familiaris
Database: Gene Ontology annotations
Description: Combining with soluble sour compounds to initiate a change in cell activity. These receptors are responsible for the sense of sour taste.
Identifier: GO:0033040
Parent terms: is a taste receptor activity
Aspect: molecular function
Evidence codes: IEA electronic annotation

Genes annotated directly (1):
- PKD2L1 (polycystin 2 like 1, transient receptor potential cation channel): contributes to, IEA
